# integrin-mediated signaling pathway

Organism: Macaca mulatta
Source: Gene Ontology annotations
Aspect: biological process
Evidence codes: IBA biological aspect of ancestor; IEA electronic annotation

The series of molecular signals initiated by an extracellular ligand binding to an integrin on the surface of a target cell, and ending with the regulation of a downstream cellular process, e.g. transcription.

Genes annotated directly: involved in, IEA (25):
CD40LG, NRP1, TLN1, BCAR1, FERMT2, APOA1, PTK2B, FCER1G, SYK, FN1, RCC2, ZNF304, CDH17, COL3A1, TEC, ISG15, CCN1, CUL3, CDC42, PLEK, FERMT3, SRC, PTN, VTN, FERMT1

Genes annotated directly: involved in, IEA; IBA (12):
FYB2, ITGB2, ITGB1, ITGB8, ITGB5, ILK, ITGB4, THY1, ABL1, ITGAV, ZYX, SEMA7A

Genes annotated directly: involved in, IBA; IEA (11):
ITGA10, MADCAM1, PRAM1, ITGA2, FYB1, ITGB3, ITGA5, FGR, ITGB7, ITGA11, ADAM15

Genes annotated directly: involved in, IBA (14):
ITGA1, ITGA2B, ITGA3, ITGA4, ITGA6, ITGA7, ITGA8, ITGA9, ITGAD, ITGAL, ITGAM, ITGB6, ITGBL1, MPIG6B

Identifier: GO:0007229
Synonyms: integrin-mediated signalling pathway
Parent terms: is a cell surface receptor signaling pathway
